EWP 815
Homo sapiens, Probes & Drugs

Targets (5):
- ALDH2 (aldehyde dehydrogenase 2 family member): biochemical pActivity 4.8
- FAAH (fatty acid amide hydrolase): covalent
- FBP1 (fructose-bisphosphatase 1): covalent
- MGLL (monoglyceride lipase): covalent; biochemical pActivity 6.52
- PHGDH (phosphoglycerate dehydrogenase): biochemical pActivity 6.77
